pyrimidine dimer repair (GO:0006290)
Drosophila melanogaster, FlyEnrichr library GO Biological Process GeneRIF Predicted zscore

Set type: genes predicted for the term from their co-expression with genes already linked to it

Genes (70):
- Atg1 (Autophagy-related 1)
- S6KL (S6 Kinase Like)
- Afti (Aftiphilin)
- ovo (ovo)
- Topors (Topoisomerase I-interacting protein)
- gwl (greatwall)
- osa (osa)
- sws (swiss cheese)
- rdx (roadkill)
- Gug (Grunge)
- lola (longitudinals lacking)
- lilli (lilliputian)
- Wee1 (Wee1 kinase)
- skd (skuld)
- bru1 (bruno 1)
- stx (stuxnet)
- elg1 (enhanced level of genomic instability 1)
- otu (ovarian tumor)
- Nadk1b (NAD kinase 1b)
- Kdm5 (Lysine demethylase 5)
- CycE (Cyclin E)
- chif (chiffon)
- Kap3 (Kinesin associated protein 3)
- kis (kismet)
- Drep2 (DNA fragmentation factor-related protein 2)
- wisp (wispy)
- zld (zelda)
- Nost (Nostrin)
- BigH1 (Histone H1 variant BigH1)
- gnu (giant nuclei)
- E(bx) (Enhancer of bithorax)
- mask (multiple ankyrin repeats single KH domain)
- cal1 (chromosome alignment defect 1)
- Hsf (Heat shock factor)
- vas (vasa)
- rno (rhinoceros)
- Lrrk (Leucine-rich repeat kinase)
- Ubr3 (Ubr3 ubiquitin ligase)
- inaE (inactivation no afterpotential E)
- hb (hunchback)
- Sin1 (SAPK-interacting protein 1)
- toc (toucan)
- Cbl (Cbl proto-oncogene)
- DAAM (Dishevelled Associated Activator of Morphogenesis)
- Pxt (Peroxinectin-like)
- jvl (javelin-like)
- me31B (maternal expression at 31B)
- G9a (G9a)
- fs(1)N (female sterile (1) Nasrat)
- dco (discs overgrown)
- orb (oo18 RNA-binding protein)
- gcl (germ cell-less)
- chn (charlatan)
- Jabba (jabba)
- Ada2b (transcriptional Adaptor 2b)
- CycA (Cyclin A)
- Jarid2 (Jumonji, AT rich interactive domain 2)
- tor (torso)
- cup (cup)
- Chd1 (Chromodomain-helicase-DNA-binding protein 1)
- Fs(2)Ket (Female sterile (2) Ketel)
- raptor (raptor)
- milt (milton)
- retn (retained)
- Oamb (Octopamine receptor in mushroom bodies)
- Vps8 (Vacuolar protein sorting 8)
- CG6927 (uncharacterized protein)
- smg (smaug)
- Gem3 (Gemin 3)
- lok (loki)
